methionyl-tRNA aminoacylation
Aspergillus nidulans FGSC A4, Gene Ontology annotations

The process of coupling methionine to methionyl-tRNA, catalyzed by methionyl-tRNA synthetase. The methionyl-tRNA synthetase is a class-I synthetase. The activated amino acid is transferred to the 2'-OH group of a methionine-accetping tRNA. The 2'-O-aminoacyl-tRNA will ultimately migrate to the 3' position via transesterification.

Identifier: GO:0006431
Parent terms: is a tRNA aminoacylation for protein translation
Aspect: biological process
Evidence codes: IEA electronic annotation

Genes annotated directly (2):
- ANIA_01380 (methionine--tRNA ligase MES1): involved in, IEA
- ANIA_03865 (methionine--tRNA ligase MSM1): involved in, IEA
